Organism: Gallus gallus
Source: Gene Ontology annotations
Aspect: molecular function
Evidence codes: IBA biological aspect of ancestor; IEA electronic annotation

Genes annotated directly (2):
- OAZ2: enables, IEA; IBA
- OAZ1: enables, IEA; IBA

GO term: ornithine decarboxylase inhibitor activity
Binds to and stops, prevents or reduces the activity of ornithine decarboxylase.
Identifier: GO:0008073
Parent terms: is a enzyme inhibitor activity; is a ornithine decarboxylase regulator activity
